Organism: Homo sapiens
Source: Enrichr library GTEx Tissues V8 2023
Set type: genes expressed above or below average in a tissue or tissue sample
Resource: https://gtexportal.org/home/

Up-regulated or higher (100):
ACTC1, B3GALT2, BSG, BZW2, CASQ2, CCDC141, CDH2, CKMT2, COQ10A, COQ3, COQ9, COX5A, COX7B, CPT1B, DAND5, DDO, DECR1, DLAT, DLD, EIF1B, ETFDH, FABP3, FBXO40, FGF12, FHL2,
FHOD3, FITM2, GJA3, GOT1, HADHB, HRC, HSDL2, HSPB3, HSPB7, KGD4, KLHL31, KLHL7, LAPTM4B, LDHB, LRRC10, LSMEM2, MDH1, MLYCD, MPC1, MTUS2, MYBPC3, MYH7, MYH7B, MYL2, MYL3,
MYLK3, MYOM2, MYOZ2, MYZAP, NDUFA1, NDUFA6, NDUFAB1, NDUFB3, NDUFS1, NEBL, NKX2-5, NNT, OGDH, OXCT1, PDE1C, PDHA1, PKP2, PLCXD3, PLN, POPDC2, PPM1K, PPP1R1C, PTDSS1, RBM20, RD3L,
RNF207, RYR2, SCN5A, SDHA, SGCG, SH3RF2, SLC25A30, SLC25A4, SLC41A1, SLC4A3, SLC8A1, SMCO1, SMPX, SMYD2, TECRL, TENM2, TIMM8B, TMEM182, TNNI3, TNNI3K, TNNT2, TPM1, UQCRC1, UQCRC2, UQCRH

Set: Heart - Left Ventricle Female 30-39
